Gene set: MYOD1_ENCODE
Species: Homo sapiens
Database: Enrichr library ENCODE and ChEA Consensus TFs from ChIP-X
Set type: target genes near binding peaks of a transcription factor in ChIP experiments

Genes (166):
CDC34, TMEM9, SCN5A, ASB5, SMYD1, FXR1, CNNM4, CHRNG, CHD3, TNNT1, SULF1, CALCOCO1, ITGB6, F2, TMEM119, NES, NOL9, MIR206, E2F3, FMNL3, SLC37A2, ZBTB18, PLA2G15, SMIM5, ABRACL,
CMBL, SEC16B, PLEKHB1, TJAP1, MAMSTR, EML1, GOT1, TRIM55, TAS1R1, BLOC1S1, LSM14A, BET1, CACNG1, SLC9A9, PDLIM4, XRCC1, RYR3, PCYOX1L, JSRP1, TRIM16, EVI2A, DMP1, SMIM20, TNFSF15, AKAP9,
CD82, LSP1, TRMT44, KCTD7, ANGPTL2, UAP1L1, PRKAG3, SLF2, PURB, PLA2R1, SH3BGR, MAFA, MTFR1L, PPFIA4, PDIA5, BAALC, ATP2A1, ASCL5, MUSK, HSPB1, PAXX, CHRND, LAMA2, SEMA3D, PVALB,
LRBA, MOB3C, PPP1R9B, LRATD1, SLC2A4, STAC3, RAP2B, USO1, MYBPH, KLHL31, ARL6IP5, SLC17A4, LURAP1L, SYNPO2L, TAFAZZIN, ZNF474, UBE2F, EVI2B, TMEM120B, CCDC141, XIRP1, ABLIM2, RAPSN, SMARCD3, ELMO3,
KLF10, ZNF91, ADGRE5, SREBF2, CACNB1, CCN4, SDC4, ANKRD1, ESYT1, SAMD8, ATF4, ZNF605, TTN, MEIG1, DNAL1, LZTS2, DUSP13B, NOL4, CDC25B, TMEM109, DNASE1L1, DMPK, RHOBTB1, STARD13, MUM1,
FAM110A, MYL11, PINLYP, ACTN3, POPDC2, CCDC162P, TRAPPC3, AIF1L, HRCT1, PBXIP1, DTNA, MRGPRE, NWD1, STON2, MACROD1, RUNDC3A, IGFN1, GATM, TNC, TNNT3, TTC9, C10orf105, ANXA6, CHRNA1, CDH15,
TUBA1B, PPP1R14B, DCLRE1C, LRRC30, SCAMP2, EGLN3, TPPP3, ASF1B, SYNC, PRMT1, TUBB2B, KLHL40, BTBD17, CLEC2D, RYR1, C11orf91
